Relations of Homo sapiens CALCOCO2 in curated interaction databases, through Pathway Commons

CALCOCO2 interacts with ABLIM1 (IntAct/BioGRID/HPRD) [PMID 16189514]; ACSL3 (BioGRID) [PMID 33545068]; ACTB (BioGRID) [PMID 33545068]; ADI1 (BioGRID) [PMID 33545068]; ADSL (IntAct/BioGRID) [PMID 24722188]; AHCY (IntAct) [PMID 28877994]; AKAP17A (IntAct/BioGRID) [PMID 25416956, 33545068]; AMMECR1 (IntAct/BioGRID) [PMID 25416956, 31515488, 32296183]; AP3M1 (BioGRID) [PMID 33545068]; AP5B1 (BioGRID/HPRD) [PMID 16189514]; APEX2 (IntAct/BioGRID/HPRD) [PMID 16189514]; AQP1 (IntAct) [PMID 30886144]; ARF1 (BioGRID) [PMID 33545068]; ARF4 (BioGRID) [PMID 33545068]; ARHGEF39 (IntAct/BioGRID) [PMID 21516116, 25416956, 31515488]; ARHGEF5 (IntAct/BioGRID) [PMID 25416956]; ARNT2 (IntAct/BioGRID) [PMID 24722188]; ATG13 (BioGRID) [PMID 30853402, 32556086]; ATG14 (BioGRID) [PMID 30853401]; ATG16L1 (BioGRID) [PMID 30853401]; ATG5 (BioGRID) [PMID 27879200]; ATG9A (BioGRID) [PMID 33545068]; ATOSB (IntAct/BioGRID) [PMID 32296183]; ATP11A (BioGRID) [PMID 33545068]; ATP5F1C (BioGRID) [PMID 33545068].
CALCOCO2 interacts with ATP5PD (BioGRID) [PMID 33545068]; ATP6V0D1 (BioGRID) [PMID 33545068]; ATP6V1H (BioGRID) [PMID 33545068]; AXIN1 (IntAct/BioGRID) [PMID 26871637]; AZI2 (IntAct/BioGRID) [PMID 21903422, 28514442, 29146913, 30459273, 33961781]; BAHD1 (IntAct/BioGRID) [PMID 25416956]; BASP1 (BioGRID) [PMID 33545068]; BBOX1 (BioGRID) [PMID 26186194]; BCAP29 (IntAct/BioGRID) [PMID 28514442, 33961781]; BCAP31 (BioGRID) [PMID 33961781]; BCAS2 (BioGRID) [PMID 33545068]; BCL6B (IntAct/BioGRID) [PMID 25416956]; BEX2 (IntAct/BioGRID) [PMID 25416956]; BIRC3 (BioGRID) [PMID 30948266]; BST2 (BioGRID) [PMID 31868081]; BTF3 (BioGRID) [PMID 33644029]; CALCOCO1 (BioGRID) [PMID 33545068]; CALR (BioGRID) [PMID 33545068]; CASP9 (BioGRID) [PMID 33545068]; CAV1 (BioGRID) [PMID 33545068]; CBX3 (BioGRID) [PMID 33545068]; CBX8 (IntAct/BioGRID) [PMID 25416956, 32296183]; CCDC120 (IntAct/BioGRID) [PMID 32296183]; CCDC124 (BioGRID) [PMID 33545068]; CCDC185 (IntAct/BioGRID/HPRD) [PMID 16189514].
CALCOCO2 interacts with CCDC191 (IntAct/BioGRID) [PMID 21903422]; CCDC33 (IntAct/BioGRID/HPRD) [PMID 16189514]; CCNH (IntAct/BioGRID) [PMID 25416956]; CCPG1 (BioGRID) [PMID 33545068]; CCT4 (BioGRID) [PMID 33545068]; CCT5 (BioGRID) [PMID 33545068]; CD55 (BioGRID) [PMID 30309841]; CDC42 (BioGRID) [PMID 33545068]; CDC7 (IntAct/BioGRID) [PMID 32296183]; CDK6 (BioGRID) [PMID 33545068]; CDK7 (IntAct/BioGRID) [PMID 26186194, 28514442, 33961781]; CELA2B (IntAct/BioGRID) [PMID 32296183]; CENPB (BioGRID) [PMID 33545068]; CEP55 (IntAct/BioGRID) [PMID 28514442, 33961781]; CEP57L1 (IntAct/BioGRID) [PMID 25416956]; CEP89 (BioGRID) [PMID 33961781]; CFL1 (BioGRID) [PMID 33545068]; CFTR (IntAct) [PMID 36012204]; CHCHD3 (IntAct/BioGRID) [PMID 25416956]; CHRDL1 (IntAct/BioGRID) [PMID 28514442, 33961781]; CKB (BioGRID) [PMID 33545068]; CKM (BioGRID) [PMID 33545068]; CLEC4M (HPRD) [PMID 16189514]; CLNS1A (BioGRID) [PMID 33545068]; CLTC (BioGRID) [PMID 33545068].
CALCOCO2 interacts with CNNM3 (IntAct/BioGRID) [PMID 32296183]; CNOT1 (BioGRID) [PMID 33545068]; COPA (BioGRID) [PMID 33545068]; CORO1C (BioGRID) [PMID 30309841]; CPNE7 (IntAct/BioGRID/HPRD) [PMID 16189514, 32296183]; CSNK1D (BioGRID) [PMID 33545068]; CSNK2A2 (BioGRID) [PMID 33545068]; CSNK2B (BioGRID) [PMID 33545068]; CTPS1 (BioGRID) [PMID 33545068]; CTSB (BioGRID) [PMID 33545068]; CTTN (IntAct) [PMID 28877994]; CTU2 (BioGRID) [PMID 33545068]; CUL3 (BioGRID) [PMID 35563538]; CWF19L2 (IntAct/BioGRID) [PMID 25416956]; CYC1 (BioGRID) [PMID 33545068]; DAXX (HPRD) [PMID 12033769]; DAZAP2 (IntAct/BioGRID/HPRD) [PMID 16189514, 25416956]; DBN1 (BioGRID) [PMID 30309841]; DBNDD2 (IntAct/BioGRID/HPRD) [PMID 16189514]; DCAF7 (BioGRID) [PMID 33545068]; DCD (BioGRID) [PMID 30309841]; DCPS (BioGRID) [PMID 29478914]; DCTN4 (IntAct/BioGRID) [PMID 25416956]; DCX (IntAct/BioGRID) [PMID 25416956]; DDIT4L (IntAct/BioGRID) [PMID 25416956].
CALCOCO2 interacts with DDX3X (BioGRID) [PMID 33545068]; DDX6 (IntAct/BioGRID) [PMID 25416956, 32296183]; DERA (BioGRID) [PMID 33545068]; DIAPH3 (BioGRID) [PMID 33545068]; DICER1 (BioGRID) [PMID 23143396]; DNAJA2 (BioGRID) [PMID 33545068]; DNM1L (BioGRID) [PMID 33545068]; DOCK2 (IntAct/BioGRID) [PMID 25416956]; DSP (BioGRID) [PMID 30309841]; DUSP12 (IntAct/BioGRID) [PMID 21516116, 25416956, 31515488]; DUSP26 (IntAct/BioGRID) [PMID 25416956]; DUSP3 (BioGRID) [PMID 33545068]; DYNC1H1 (BioGRID) [PMID 33545068]; EEF1E1 (IntAct/BioGRID) [PMID 25416956]; EEF1G (BioGRID) [PMID 33545068]; EEF2 (BioGRID) [PMID 33545068]; EFHC1 (IntAct/BioGRID) [PMID 32296183]; EIF4A1 (BioGRID) [PMID 33545068]; ELOA2 (IntAct/BioGRID/HPRD) [PMID 16189514, 31515488]; ENKD1 (IntAct/BioGRID/HPRD) [PMID 16189514, 32296183]; ENTREP1 (IntAct/BioGRID) [PMID 21516116, 25416956]; EPB41L2 (BioGRID) [PMID 33545068]; EXOSC5 (IntAct/BioGRID) [PMID 25416956]; FADS3 (BioGRID) [PMID 33545068]; FAM107A (IntAct/BioGRID/HPRD) [PMID 16189514].
CALCOCO2 interacts with FAM120A (BioGRID) [PMID 33545068]; FAM161A (IntAct/BioGRID) [PMID 25416956, 32296183]; FAM168A (IntAct/BioGRID) [PMID 25416956]; FAM90A1 (IntAct/BioGRID) [PMID 21516116, 25416956, 32296183]; FARS2 (IntAct/BioGRID) [PMID 25416956, 31515488, 32296183]; FASN (BioGRID) [PMID 33545068]; FASTK (IntAct/BioGRID/HPRD) [PMID 16189514, 31515488]; FBF1 (IntAct/BioGRID) [PMID 16189514, 25416956]; FBXL18 (IntAct/BioGRID/HPRD) [PMID 16189514, 25416956]; FHIP1B (IntAct) [PMID 34882091]; FKBP4 (BioGRID) [PMID 33545068]; FKBPL (IntAct/BioGRID) [PMID 25416956]; FLNB (BioGRID) [PMID 33545068]; FMR1 (IntAct/BioGRID) [PMID 21653829, 21903422]; FNDC11 (IntAct/BioGRID/HPRD) [PMID 16189514, 25416956]; FOXD4L3 (IntAct/BioGRID) [PMID 32296183]; FTL (BioGRID) [PMID 33545068]; FUBP3 (BioGRID) [PMID 35695513]; FXR2 (IntAct/BioGRID/HPRD) [PMID 16189514]; G3BP1 (BioGRID) [PMID 36692217]; GABARAP (BioGRID) [PMID 25771791, 33545068]; GABARAPL1 (IntAct/BioGRID/HPRD) [PMID 16189514, 25416956, 25771791, 32296183]; GABARAPL2 (IntAct/BioGRID/HPRD) [PMID 16189514, 25416956, 25771791, 32296183, 32296703, 33545068]; GART (BioGRID) [PMID 33545068]; GATAD2B (IntAct/BioGRID) [PMID 25416956].
CALCOCO2 interacts with GCA (IntAct/BioGRID) [PMID 32296183]; GCDH (BioGRID) [PMID 33545068]; GDA (BioGRID) [PMID 33545068]; GEMIN4 (BioGRID/HPRD) [PMID 12869526, 23143396]; GIT2 (BioGRID) [PMID 21988832]; GLYCTK (IntAct/BioGRID) [PMID 25416956]; GNL3 (BioGRID) [PMID 33545068]; GPC1 (BioGRID) [PMID 33545068]; GRB2 (BioGRID) [PMID 35831314]; GSK3A (BioGRID) [PMID 33545068]; GSK3B (BioGRID) [PMID 33545068]; HARS1 (BioGRID) [PMID 33545068]; HCFC1 (BioGRID) [PMID 33545068]; HDAC11 (IntAct/BioGRID) [PMID 28514442, 33961781]; HDAC4 (IntAct/BioGRID) [PMID 32296183]; HDAC7 (IntAct/BioGRID) [PMID 21516116, 25416956, 31515488, 32296183]; HGS (BioGRID) [PMID 33545068]; HLX (BioGRID) [PMID 21516116]; HM13 (BioGRID) [PMID 33545068]; HNRNPA1 (BioGRID) [PMID 33545068]; HNRNPK (BioGRID) [PMID 36317879]; HNRNPLL (BioGRID) [PMID 26871637]; HNRNPU (BioGRID) [PMID 33545068]; HOXB5 (IntAct/BioGRID) [PMID 32296183]; HOXB9 (IntAct/BioGRID) [PMID 25416956].
CALCOCO2 interacts with HSP90AA1 (BioGRID) [PMID 33545068]; HSP90AB1 (BioGRID) [PMID 33545068]; HSP90AB4P (BioGRID) [PMID 33545068]; HSPA1A (BioGRID) [PMID 33545068]; HSPA1B (BioGRID) [PMID 33545068]; HSPA7 (BioGRID) [PMID 33545068]; HSPA8 (BioGRID) [PMID 30309841, 33545068]; HSPH1 (BioGRID) [PMID 33545068]; IAH1 (BioGRID) [PMID 33545068]; IKBKB (BioGRID) [PMID 29474632, 33815386]; IKBKE (BioGRID) [PMID 19820708]; IKBKG (BioGRID) [PMID 21988832, 33815386]; IL16 (IntAct/BioGRID) [PMID 32296183]; INAVA (IntAct/BioGRID) [PMID 28514442, 33961781]; IPO5 (BioGRID) [PMID 33545068]; IPO7 (BioGRID) [PMID 33545068]; IQCB1 (IntAct/BioGRID) [PMID 21565611]; IQUB (IntAct/BioGRID) [PMID 32296183]; IRF3 (BioGRID) [PMID 32476569, 35100065, 35914352]; KANK2 (BioGRID) [PMID 33545068]; KANSL1 (IntAct/BioGRID) [PMID 16189514, 25416956, 31515488]; KAT7 (IntAct/BioGRID/HPRD) [PMID 16189514, 31515488]; KCTD15 (BioGRID) [PMID 33545068]; KDM2A (BioGRID) [PMID 33545068]; KEAP1 (BioGRID) [PMID 33545068].
CALCOCO2 interacts with KIAA1671 (BioGRID) [PMID 30309841]; KLHL35 (IntAct/BioGRID) [PMID 32296183]; KLHL42 (IntAct/BioGRID) [PMID 25416956]; KPNA2 (BioGRID) [PMID 33545068]; KPNA3 (BioGRID) [PMID 33545068]; KPNA4 (BioGRID) [PMID 33545068]; KPNB1 (BioGRID) [PMID 33545068]; LANCL1 (BioGRID) [PMID 33545068]; LARS1 (BioGRID) [PMID 27684187]; LDLRAD4 (BioGRID) [PMID 26186194]; LENG1 (IntAct/BioGRID) [PMID 25416956]; LGALS8 (IntAct/BioGRID/HPRD) [PMID 16189514, 23386746, 23511477, 25416956, 25771791, 26186194 and 8 more]; LIMS2 (IntAct/BioGRID) [PMID 25416956]; LIN7C (BioGRID) [PMID 33545068]; LITAF (IntAct/BioGRID) [PMID 25416956, 25910212]; LMF2 (IntAct/BioGRID) [PMID 25416956]; LMO2 (IntAct/BioGRID) [PMID 25416956]; LMO4 (IntAct/BioGRID) [PMID 25416956]; LMO7 (BioGRID) [PMID 30309841]; LNX1 (IntAct/BioGRID/HPRD) [PMID 16189514, 29892012]; LONRF1 (IntAct/BioGRID) [PMID 25416956]; LPL (BioGRID) [PMID 33545068]; LSM4 (IntAct/BioGRID/HPRD) [PMID 16189514, 25416956, 32296183]; MAGOHB (IntAct/BioGRID) [PMID 25416956, 32296183, 35831314]; MAP1LC3A (BioGRID) [PMID 19820708, 25771791, 30309841].
CALCOCO2 interacts with MAP1LC3B (BioGRID) [PMID 25771791, 33545068]; MAP1LC3C (IntAct/BioGRID) [PMID 23022382, 25771791, 26451915, 30679426, 32296183, 33723372]; MAP2K1 (BioGRID) [PMID 33545068]; MAP7D3 (BioGRID) [PMID 33545068]; MAPKAP1 (BioGRID) [PMID 33545068]; MARCKSL1 (BioGRID) [PMID 33961781]; MARS1 (BioGRID) [PMID 33545068]; MAVS (IntAct/BioGRID) [PMID 21903422, 31304625, 33577621]; MCM10 (IntAct/BioGRID/HPRD) [PMID 16189514]; MELK (BioGRID) [PMID 33545068]; METTL13 (BioGRID) [PMID 33545068]; METTL17 (IntAct/BioGRID) [PMID 25416956, 26871637, 29892012]; MFSD12 (BioGRID) [PMID 33545068]; MID2 (IntAct/BioGRID) [PMID 25416956]; MORF4L2 (BioGRID) [PMID 33545068]; MOS (IntAct/BioGRID) [PMID 25416956, 31515488, 32296183]; MRPL15 (BioGRID) [PMID 33545068]; MRPL21 (BioGRID) [PMID 33545068]; MRPL22 (BioGRID) [PMID 33545068]; MT-CO2 (BioGRID) [PMID 33545068]; MTCH2 (BioGRID) [PMID 27684187]; MTPAP (IntAct/BioGRID) [PMID 21903422, 28514442, 29146913, 30309841, 33961781]; MVP (BioGRID) [PMID 24722188]; MXI1 (IntAct/BioGRID) [PMID 25416956, 32296183]; MYC (IntAct) [PMID 21150319, 27107014].
CALCOCO2 interacts with MYH10 (BioGRID) [PMID 33545068]; MYH6 (BioGRID) [PMID 29187741]; MYH9 (BioGRID) [PMID 30309841]; MYO18A (BioGRID) [PMID 30309841]; MYO5C (BioGRID) [PMID 30309841]; MYO6 (BioGRID) [PMID 17635994, 26451915, 26971995, 31371777, 31744880]; NAA10 (IntAct/BioGRID) [PMID 25416956, 31515488, 32296183]; NAA35 (BioGRID) [PMID 33545068]; NAPA (IntAct) [PMID 28877994]; NAPG (IntAct) [PMID 28877994]; NBR1 (BioGRID) [PMID 33545068]; NCOA4 (BioGRID) [PMID 33545068]; NDFIP1 (BioGRID) [PMID 33545068]; NDN (IntAct/BioGRID) [PMID 24722188]; NEDD8 (BioGRID) [PMID 33545068]; NEXN (BioGRID) [PMID 30309841]; NFU1 (IntAct/BioGRID) [PMID 25416956]; NLRC5 (BioGRID) [PMID 36126167]; NPR3 (BioGRID) [PMID 33545068]; NR4A1 (BioGRID) [PMID 33087562]; NRBF2 (BioGRID) [PMID 26186194]; NRDC (BioGRID) [PMID 33545068]; NTAQ1 (IntAct) [PMID 30886144]; NUP155 (BioGRID) [PMID 33545068]; OGDH (BioGRID) [PMID 29146913].
CALCOCO2 interacts with OPTN (BioGRID) [PMID 31723608, 33545068]; ORC5 (BioGRID) [PMID 21988832]; PABPC4 (BioGRID) [PMID 34612687]; PAICS (BioGRID) [PMID 33545068]; PCGF1 (IntAct/BioGRID/HPRD) [PMID 16189514]; PCYT1A (BioGRID) [PMID 33545068]; PDCD5 (BioGRID) [PMID 33545068]; PDE3A (BioGRID) [PMID 33545068]; PEF1 (IntAct/BioGRID) [PMID 16189514, 21516116, 25416956]; PEG10 (IntAct/BioGRID) [PMID 25416956, 31515488]; PFDN5 (IntAct/BioGRID) [PMID 21516116, 25416956]; PFKP (BioGRID) [PMID 33545068]; PFN1 (BioGRID) [PMID 33545068]; PHF1 (IntAct/BioGRID) [PMID 25416956]; PHGDH (IntAct/BioGRID) [PMID 28877994, 33545068]; PIAS4 (IntAct/BioGRID/HPRD) [PMID 16189514]; PISD (BioGRID) [PMID 33545068]; PLD3 (BioGRID) [PMID 33545068]; PLEC (BioGRID) [PMID 30309841]; PLEKHA7 (IntAct) [PMID 28877994]; PLEKHN1 (IntAct/BioGRID) [PMID 32296183, 33961781]; PM20D2 (BioGRID) [PMID 33545068]; POGLUT2 (BioGRID) [PMID 33961781]; POLI (IntAct/BioGRID/HPRD) [PMID 16189514]; POLR2A (BioGRID) [PMID 29187741].
CALCOCO2 interacts with PPIA (BioGRID) [PMID 33545068]; PPID (BioGRID) [PMID 33545068]; PPP1CA (BioGRID) [PMID 33545068]; PPP1CB (BioGRID) [PMID 33545068]; PPP1CC (BioGRID) [PMID 33545068]; PPP1R18 (IntAct/BioGRID) [PMID 25416956, 30309841]; PPP1R7 (BioGRID) [PMID 35831314]; PPP2R1A (BioGRID) [PMID 33545068]; PPP2R5A (BioGRID) [PMID 33545068]; PRKAA1 (BioGRID) [PMID 36736316]; PRKAA2 (IntAct/BioGRID) [PMID 32296183, 36736316]; PRKAB2 (IntAct/BioGRID) [PMID 24722188]; PRKACA (BioGRID) [PMID 33545068]; PRKAR1A (BioGRID) [PMID 33545068]; PRKCI (BioGRID) [PMID 33545068]; PRKN (BioGRID) [PMID 23503661]; PRNP (BioGRID) [PMID 36543142]; PRPF18 (IntAct/BioGRID) [PMID 32296183]; PRPF19 (BioGRID) [PMID 33545068]; PRPF31 (IntAct/BioGRID) [PMID 25416956, 25910212]; PRRC2A (IntAct/BioGRID) [PMID 21903422]; PSMA1 (IntAct/BioGRID/HPRD) [PMID 16189514, 30886144, 32296183]; PSMC5 (BioGRID) [PMID 33545068]; PSMC6 (BioGRID) [PMID 33545068]; PSME4 (IntAct/BioGRID) [PMID 25416956].
CALCOCO2 interacts with PTBP1 (IntAct/BioGRID/HPRD) [PMID 16189514]; PTBP2 (IntAct/BioGRID/HPRD) [PMID 16189514]; PTRH1 (BioGRID) [PMID 33545068]; QARS1 (IntAct/BioGRID) [PMID 32296183, 33545068]; RAB11FIP1 (BioGRID) [PMID 33545068]; RAB13 (BioGRID) [PMID 33545068]; RAB14 (BioGRID) [PMID 33545068]; RAB18 (BioGRID) [PMID 33545068]; RAB1A (BioGRID) [PMID 33545068]; RAB2A (BioGRID) [PMID 33545068]; RAB35 (BioGRID) [PMID 28848034]; RAB5C (BioGRID) [PMID 33545068]; RAB7A (BioGRID) [PMID 33545068]; RAB8A (BioGRID) [PMID 33545068]; RABGAP1 (BioGRID) [PMID 29146913]; RABL6 (IntAct/BioGRID/HPRD) [PMID 16189514]; RAP1A (BioGRID) [PMID 33545068]; RAVER1 (BioGRID) [PMID 33545068]; RB1CC1 (BioGRID) [PMID 21988832, 30853401, 30853402, 32773036, 34226595]; RBCK1 (BioGRID) [PMID 29146913, 33815386]; RBM15 (IntAct/BioGRID) [PMID 25416956]; RBM34 (BioGRID) [PMID 33545068]; RHOG (BioGRID) [PMID 33545068]; RHPN1 (IntAct/BioGRID/HPRD) [PMID 16189514]; RIN1 (IntAct/BioGRID) [PMID 21516116, 25416956].
CALCOCO2 interacts with RIOK2 (BioGRID) [PMID 33545068]; RNF11 (BIND/IntAct/BioGRID/HPRD) [PMID 15231748]; RNF2 (BioGRID) [PMID 24457600]; RNF31 (BioGRID) [PMID 33815386]; RNF34 (BioGRID) [PMID 31304625]; RPA2 (BioGRID) [PMID 21988832]; RPL10 (BioGRID) [PMID 33545068]; RPL17 (BioGRID) [PMID 33545068]; RPL23A (BioGRID) [PMID 33545068]; RPL37 (BioGRID) [PMID 33545068]; RPL6 (BioGRID) [PMID 33545068]; RPL9 (IntAct/BioGRID) [PMID 25416956]; RPL9P7 (IntAct/BioGRID) [PMID 25416956]; RPL9P8 (IntAct/BioGRID) [PMID 25416956]; RPLP0 (BioGRID) [PMID 33545068]; RPLP2 (BioGRID) [PMID 33545068]; RPN1 (IntAct/BioGRID) [PMID 28877994, 33545068]; RPRD1B (IntAct/BioGRID) [PMID 28877994, 33545068]; RPS11 (BioGRID) [PMID 33545068]; RPS2 (BioGRID) [PMID 33545068]; RPS27 (BioGRID) [PMID 33545068]; RPS27A (IntAct/BioGRID) [PMID 25416956, 30309841]; RPS28 (BioGRID) [PMID 33545068]; RPSA (IntAct/BioGRID) [PMID 28877994, 33545068]; RRBP1 (IntAct/BioGRID) [PMID 28877994, 33545068].
CALCOCO2 interacts with RRM1 (BioGRID) [PMID 33545068]; RRP1B (BioGRID) [PMID 33545068]; RSPRY1 (IntAct) [PMID 28877994]; RTN4 (BioGRID) [PMID 33545068]; RTN4IP1 (BioGRID) [PMID 25416956]; RTP5 (IntAct/BioGRID) [PMID 25416956, 32296183]; RXRB (IntAct/BioGRID) [PMID 26871637]; SAE1 (BioGRID) [PMID 35831314]; SAFB (IntAct) [PMID 28877994]; SAR1B (BioGRID) [PMID 33545068]; SCAND1 (IntAct/BioGRID) [PMID 32296183]; SCNM1 (IntAct/BioGRID) [PMID 30886144, 32296183]; SDC2 (BioGRID) [PMID 33545068]; SDC4 (IntAct/BioGRID) [PMID 28877994, 33545068]; SDCBP (IntAct/BioGRID) [PMID 25416956]; SEC13 (IntAct) [PMID 28877994]; SEC23A (IntAct) [PMID 28877994]; SEC23B (IntAct) [PMID 28877994]; SEC24C (IntAct) [PMID 28877994]; SEH1L (IntAct) [PMID 28877994]; SEMA7A (IntAct) [PMID 28877994]; SEPHS1 (IntAct) [PMID 28877994]; SEPTIN2 (IntAct) [PMID 28877994]; SEPTIN7 (IntAct) [PMID 28877994]; SEPTIN9 (BioGRID) [PMID 33545068].
CALCOCO2 interacts with SERPINH1 (IntAct) [PMID 28877994]; SET (IntAct) [PMID 28877994]; SETD1A (IntAct) [PMID 28877994]; SETD5 (IntAct/BioGRID) [PMID 32296183]; SF1 (IntAct) [PMID 28877994]; SFPQ (IntAct) [PMID 28877994]; SGF29 (IntAct) [PMID 28877994]; SGTA (IntAct) [PMID 28877994]; SH2D4A (IntAct) [PMID 30886144]; SH3GL1 (IntAct) [PMID 28877994]; SH3KBP1 (IntAct) [PMID 28877994]; SHARPIN (BioGRID) [PMID 33815386]; SHC1 (IntAct/BioGRID/HPRD) [PMID 16189514, 31515488]; SHKBP1 (IntAct) [PMID 28877994]; SIPA1L3 (IntAct) [PMID 28877994]; SKP2 (BioGRID) [PMID 29474632]; SLBP (IntAct) [PMID 28877994]; SLC15A3 (BioGRID) [PMID 25416956]; SLC1A5 (BioGRID) [PMID 33545068]; SLC2A1 (BioGRID) [PMID 33545068]; SLC6A14 (HPRD) [PMID 16189514]; SMARCB1 (BioGRID) [PMID 33545068]; SMARCD1 (IntAct/BioGRID/HPRD) [PMID 16189514, 21988832, 31515488]; SMCP (IntAct/BioGRID) [PMID 25416956]; SMN1 (IntAct) [PMID 28877994].
CALCOCO2 interacts with SMN2 (IntAct) [PMID 28877994]; SMTN (IntAct) [PMID 28877994]; SNRNP70 (IntAct) [PMID 28877994]; SNRPB (IntAct/BioGRID) [PMID 25416956]; SNW1 (IntAct) [PMID 28877994]; SNX9 (IntAct) [PMID 28877994]; SORBS1 (IntAct) [PMID 28877994]; SORBS2 (IntAct) [PMID 28877994]; SORBS3 (BioGRID) [PMID 33545068]; SPART (BioGRID) [PMID 33545068]; SPATA24 (IntAct/BioGRID) [PMID 25416956]; SPECC1 (BioGRID) [PMID 30309841, 33545068]; SPINT1 (IntAct) [PMID 28877994]; SPTAN1 (IntAct/BioGRID) [PMID 28877994, 30309841]; SPTBN1 (IntAct/BioGRID) [PMID 28877994, 30309841]; SPTBN2 (BioGRID) [PMID 30309841]; SQSTM1 (IntAct/BioGRID) [PMID 21079414, 28877994, 33545068]; SRC (IntAct) [PMID 28877994]; SRI (IntAct/DIP/BioGRID/HPRD) [PMID 16189514, 18330356, 25416956]; SRP54 (BioGRID) [PMID 33545068]; SRRM2 (IntAct/BioGRID) [PMID 28877994, 33545068]; SRRT (IntAct) [PMID 28877994]; SRSF7 (BioGRID) [PMID 33545068]; SSR1 (IntAct) [PMID 28877994]; STAM (BioGRID) [PMID 33545068].
CALCOCO2 interacts with STAMBPL1 (IntAct/BioGRID) [PMID 32296183]; STARD3 (HPRD) [PMID 16189514]; STARD7 (BioGRID) [PMID 33545068]; STK16 (IntAct/BioGRID) [PMID 25416956]; STOM (BioGRID) [PMID 33545068]; STOML2 (IntAct) [PMID 28877994]; STON2 (IntAct) [PMID 28877994]; SULT1A2 (IntAct/BioGRID) [PMID 26186194, 28514442, 33961781]; SURF6 (BioGRID) [PMID 33545068]; SYNC (IntAct/BioGRID) [PMID 28514442, 33961781]; SYNGR2 (BioGRID) [PMID 33545068]; TAB3 (BioGRID) [PMID 19820708]; TACO1 (IntAct/BioGRID) [PMID 32296183]; TAGLN2 (BioGRID) [PMID 33545068]; TAMM41 (BioGRID) [PMID 33545068]; TAX1BP1 (BioGRID) [PMID 17635994, 29146913, 33545068]; TBC1D22B (IntAct/BioGRID) [PMID 25416956]; TBK1 (IntAct/BioGRID) [PMID 19820708, 21903422, 28514442, 30309841, 32707033, 33545068 and 3 more]; TBKBP1 (IntAct/BioGRID) [PMID 19820708, 21903422, 28514442, 29146913, 30853402, 33961781]; TBRG4 (IntAct/BioGRID) [PMID 25416956]; TCL1A (IntAct/BioGRID/HPRD) [PMID 16189514, 21516116, 25416956, 31515488, 32296183, 33961781]; TEKT3 (IntAct/BioGRID) [PMID 25416956, 31515488]; TENT2 (IntAct/BioGRID) [PMID 21516116, 25416956]; THUMPD3 (BioGRID) [PMID 33545068]; TLE5 (IntAct/BioGRID) [PMID 25416956].
CALCOCO2 interacts with TM9SF2 (BioGRID) [PMID 33545068]; TNF (BioGRID) [PMID 33815386]; TNFAIP3 (IntAct/BioGRID) [PMID 30561431, 33545068, 34839354]; TNIK (IntAct/BioGRID) [PMID 31413325, 32707033]; TNIP1 (BioGRID) [PMID 33545068, 36898370]; TOM1 (BioGRID) [PMID 31371777]; TOP3B (BioGRID) [PMID 33545068]; TP53RK (IntAct/BioGRID/HPRD) [PMID 16189514, 25416956, 30886144, 31515488]; TRAF2 (IntAct/BioGRID/HPRD) [PMID 16189514, 33545068]; TRAF3 (BioGRID) [PMID 29146913, 33545068]; TRAF4 (BioGRID) [PMID 16969126]; TRAF6 (BioGRID) [PMID 21988832, 33815386]; TRIM21 (BioGRID) [PMID 36692217]; TRIM31 (BioGRID) [PMID 27216961]; TRIM32 (BioGRID) [PMID 33545068]; TRIM67 (BioGRID) [PMID 36215168]; TRIO (BioGRID) [PMID 33545068]; TRIP13 (BioGRID) [PMID 33545068]; TSC1 (IntAct/BioGRID) [PMID 21653829]; TSFM (BioGRID) [PMID 33545068]; TSGA10IP (IntAct/BioGRID) [PMID 32296183]; TTC23L (IntAct/BioGRID) [PMID 21516116]; TUBB (BioGRID) [PMID 33545068]; U2AF1 (BioGRID) [PMID 33545068]; U2AF2 (BioGRID) [PMID 26641092].
CALCOCO2 interacts with UBA52 (BioGRID) [PMID 30309841]; UBAC2 (IntAct/BioGRID) [PMID 25416956]; UBB (IntAct/BioGRID) [PMID 25416956, 28514442, 30309841, 33961781]; UBC (IntAct/BioGRID) [PMID 19285159, 25416956, 25969509, 26451915, 26506893, 28848034 and 6 more]; UBE2A (BioGRID) [PMID 28031328]; UBE2M (BioGRID) [PMID 33545068]; UBE2R2 (IntAct) [PMID 27107014]; UBQLN2 (BioGRID) [PMID 33545068]; ULK1 (BioGRID) [PMID 30853401, 32773036]; UQCRC1 (BioGRID) [PMID 33545068]; USP2 (IntAct/BioGRID) [PMID 32296183]; VARS1 (IntAct/BioGRID) [PMID 25416956]; VCP (BioGRID) [PMID 30309841]; VIM (BioGRID) [PMID 30309841]; VPS72 (IntAct/BioGRID/HPRD) [PMID 16189514]; WRNIP1 (BioGRID) [PMID 29146913]; WWP2 (BioGRID) [PMID 35331737]; YBX1 (BioGRID) [PMID 33545068]; YES1 (BioGRID) [PMID 33545068]; YWHAG (BioGRID) [PMID 33545068]; ZBTB2 (BioGRID) [PMID 33301849]; ZBTB4 (IntAct/BioGRID) [PMID 32296183]; ZC2HC1C (IntAct/BioGRID/HPRD) [PMID 16189514]; ZNF101 (BioGRID/HPRD) [PMID 16189514]; ZNF205 (IntAct/BioGRID/HPRD) [PMID 16189514].
CALCOCO2 interacts with ZNF250 (IntAct) [PMID 30886144]; ZNF337 (IntAct/BioGRID) [PMID 25416956]; ZNF408 (IntAct/BioGRID/HPRD) [PMID 16189514, 32296183]; ZNF414 (IntAct/BioGRID) [PMID 32296183]; ZNF426 (IntAct/BioGRID/HPRD) [PMID 16189514]; ZNF451 (IntAct/BioGRID) [PMID 16189514]; ZNF564 (IntAct/BioGRID) [PMID 25416956]; ZNF581 (IntAct/BioGRID) [PMID 25416956]; ZNF638 (IntAct/BioGRID/HPRD) [PMID 16189514]; ZNF648 (IntAct/BioGRID) [PMID 32296183]; ZNF688 (BioGRID) [PMID 26871637]; ZNF696 (IntAct/BioGRID) [PMID 32296183]; ZNF774 (IntAct/BioGRID) [PMID 32296183]; ZNF785 (BioGRID) [PMID 26871637]; ZNF80 (IntAct/BioGRID) [PMID 32296183].